# cul-3

Organism: Caenorhabditis elegans
Source: WormEnrichr library PPI Hubs BioGRID 2018
Set type: interaction partners of the named gene

Genes (18):
- dcn-1 (Defective in cullin neddylation protein 1)
- mel-26 (Protein maternal effect lethal 26;Protein roadkill)
- cif-1 (COP9/Signalosome and eIF3 complex-shared subunit 1)
- C17F4.8 (BTB domain-containing protein)
- ned-8 (Ubiquitin-like protein NEDD8)
- bath-41 (BTB and MATH domain-containing protein 41)
- csn-5 (COP9 signalosome complex subunit 5)
- bath-42 (BTB and MATH domain-containing protein 42)
- bath-15 (BTB and MATH domain-containing protein 15;BTB domain-containing protein)
- B0281.5 (BTB domain-containing protein)
- ZC239.15 (BTB domain-containing protein)
- agns-1 (BTB domain-containing protein)
- btb-20 (BTB domain-containing protein)
- inso-1 (BTB domain-containing protein)
- cul-3 (Cullin family profile domain-containing protein;Cullin neddylation domain-containing protein;Cullin-3)
- bath-40 (BTB and MATH domain-containing protein 40)
- lmn-1 (Lamin-1)
- csn-1 (COP9 signalosome complex subunit 1)
